Organism: Bos taurus
Source: Gene Ontology annotations
Aspect: cellular component
Evidence codes: ISS sequence or structural similarity

Genes annotated directly (1):
- SNX5 (sorting nexin 5): located in, ISS

GO term: macropinocytic cup
A cell projection that forms at the site of macropinocytosis, a form of endocytosis that results in the uptake of relatively large amounts of extracellular fluid. The macropinocytic cup membrane selectively excludes certain proteins, such as H36 or PM4C4 in Dictyostelium, and the underlying cytoskeleton is enriched in F-actin and coronin.
Identifier: GO:0070685
Synonyms: crown
Parent terms: is a plasma membrane bounded cell projection
